Macrophage, Spleen
Homo sapiens, CellMarker 2.0

Cell Ontology: CL:0000235
Papers: Immunodetection of aldose reductase in normal and diseased human liver. Histology and histopathology 2005 (PMID 15736047) | Modulation of the chemokines KC and MCP-1 by 2,3,7,8-tetrachlorodibenzo-p-dioxin (TCDD) in mice. Archives of biochemistry and biophysics 2007 (PMID 17320037) | Brief report: alternative activation of laser-captured murine hemophagocytes. Arthritis & rheumatology (Hoboken, N.J.) 2014 (PMID 24470386) | LPS administration increases CD11b(+) c-Fms(+) CD14(+) cell population that possesses osteoclast differentiation potential in mice. Cytotechnology 2017 (PMID 28429166) | scRNA-seq assessment of the human lung, spleen, and esophagus tissue stability after cold preservation. Genome biology 2020 (PMID 31892341) | Single-cell RNA sequencing reveals the heterogeneity of liver-resident immune cells in human. Cell discovery 2020 (PMID 32351704) | Folate Receptor Beta Designates Immunosuppressive Tumor-Associated Myeloid Cells That Can Be Reprogrammed with Folate-Targeted Drugs. Cancer research 2020 (PMID 33203700) | geneBasis: an iterative approach for unsupervised selection of targeted gene panels from scRNA-seq. Genome biology 2021 (PMID 34872616)
Tissue: Spleen
Condition: normal

Marker genes (26):
- FCER1G (Fc epsilon receptor Ig): experiment (PMID 34872616)
- APOE (apolipoprotein E): experiment (PMID 31892341, 32351704, 34872616)
- MRC1 (mannose receptor C-type 1): reported as CD206; experiment (PMID 24470386, 32351704)
- C1QB (complement C1q B chain): experiment (PMID 34872616)
- CD163 (CD163 molecule): experiment (PMID 24470386)
- NUPR1 (nuclear protein 1, transcriptional regulator): experiment (PMID 32351704)
- LGMN (legumain): experiment (PMID 32351704)
- F4/80: experiment (PMID 17320037)
- APOC1 (apolipoprotein C1): experiment (PMID 32351704)
- SELENOP (selenoprotein P): experiment (PMID 32351704)
- FOLR2 (folate receptor beta): experiment (PMID 33203700)
- CD68 (CD68 molecule): experiment (PMID 15736047)
- MS4A7 (membrane spanning 4-domains A7): experiment (PMID 34872616)
- MARCO (macrophage receptor with collagenous structure): experiment (PMID 32351704)
- GLUL (glutamate-ammonia ligase): experiment (PMID 34872616)
- C1QC (complement C1q C chain): experiment (PMID 34872616)
- SLC40A1 (solute carrier family 40 member 1): experiment (PMID 32351704)
- FABP5 (fatty acid binding protein 5): experiment (PMID 32351704)
- C1QA (complement C1q A chain): experiment (PMID 34872616)
- ITGAM (integrin subunit alpha M): experiment (PMID 28429166)
- FTL (ferritin light chain): experiment (PMID 32351704, 34872616)
- FABP4 (fatty acid binding protein 4): experiment (PMID 32351704)
- CD5L (CD5 molecule like): experiment (PMID 31892341, 32351704, 34872616)
- CD14 (CD14 molecule): experiment (PMID 28429166)
- HMOX1 (heme oxygenase 1): experiment (PMID 32351704, 34872616)
- FCGR1A (Fc gamma receptor Ia): reported as CD64; experiment (PMID 24470386)
